mitotic actomyosin contractile ring assembly actin filament organization
Sus scrofa, Gene Ontology annotations

Any actin filament organization that is involved in mitotic actomyosin contractile ring assembly.

Identifier: GO:1903479
Synonyms: actin filament organisation involved in contractile ring assembly involved in mitotic cytokinesis; actin filament organisation involved in mitotic actomyosin contractile ring assembly; actin filament organization involved in mitotic actomyosin contractile ring assembly
Parent terms: is a mitotic cell cycle process; is a actomyosin contractile ring assembly actin filament organization; part of mitotic actomyosin contractile ring assembly
Aspect: biological process
Evidence codes: IBA biological aspect of ancestor

Genes annotated directly (3):
- IQGAP3 (IQ motif containing GTPase activating protein 3): involved in, IBA
- IQGAP1 (IQ motif containing GTPase activating protein 1): involved in, IBA
- IQGAP2 (IQ motif containing GTPase activating protein 2): involved in, IBA
